lateral ventral subperineurial glial cell
Drosophila melanogaster, FlyBase phenotype annotations (phenotypic class, or the anatomical structure affected)

Surface-associated, subperineurial glial cell located on the ventral surface of the embryonic/larval ventral nerve cord, and lies antero-lateral to the medial ventral subperineurial glial cell.

Identifier: FBbt:00001289
Synonyms: LV-SPG
Parent terms: is a embryonic/larval CNS subperineurial glial cell; part of larval ventral nerve cord

Genes whose perturbation gives this phenotype (4):
- hkb (huckebein): hkb<2> PMID:8734499
- numb (numb): numb<796> (increased number) PMID:11262244
- mam (mastermind): mam<GA345> PMID:11262244
- N (Notch): N<l1N-ts1> PMID:11262244
